# Inferior_vena_cava

Organism: Homo sapiens
Source: Enrichr library Jensen TISSUES
Set type: genes or proteins expressed in a tissue or cell type
Resource: http://tissues.jensenlab.org/

Genes (18):
ADAM17, AFP, ALB, BLOC1S2, CRELD1, EPHA2, F2, IVL, MTHFR, NODAL, NPPB, PCDHA11, PES1, PLAT, REN, SERPINC1, SERPINE1, SMUG1
